# Logopenic progressive aphasia

Organism: Homo sapiens
Source: Enrichr library Rare Diseases AutoRIF Gene Lists
Set type: genes associated with a disease
Resource: https://amp.pharm.mssm.edu/geneshot/

Genes (29):
- TARDBP (TAR DNA binding protein)
- VCP (valosin containing protein)
- KIT (KIT proto-oncogene, receptor tyrosine kinase)
- C9orf72 (C9orf72-SMCR8 complex subunit)
- ACR (acrosin)
- CBS (cystathionine beta-synthase)
- GDA (guanine deaminase)
- ACE (angiotensin I converting enzyme)
- POLE (DNA polymerase epsilon, catalytic subunit)
- TREM2 (triggering receptor expressed on myeloid cells 2)
- PALM (paralemmin)
- GRN (granulin precursor)
- ECD (ecdysoneless cell cycle regulator)
- GAA (alpha glucosidase)
- SSB (small RNA binding exonuclease protection factor La)
- ARC (activity regulated cytoskeleton associated protein)
- FUS (FUS DNA/RNA binding protein)
- NPS (neuropeptide S)
- COIL (coilin)
- PRKN (parkin RBR E3 ubiquitin protein ligase)
- MSC (musculin)
- LPA (lipoprotein(a))
- CHMP2B (charged multivesicular body protein 2B)
- LARS1 (leucyl-tRNA synthetase 1)
- APP (amyloid beta precursor protein)
- ADM (adrenomedullin)
- MAPT (microtubule associated protein tau)
- CIT (citron rho-interacting serine/threonine kinase)
- APOE (apolipoprotein E)
